Organism: Homo sapiens
Source: Probes & Drugs

Targets (6):
- DNAB: biochemical pActivity 5.46
- KCNQ2 (potassium voltage-gated channel subfamily Q member 2): cellular pActivity 5.74
- FTL (ferritin light chain): biochemical pActivity 4.45
- TGR: biochemical pActivity 4.7
- RORC (RAR related orphan receptor C): biochemical pActivity 4.78
- RAD51 (RAD51 recombinase): biochemical pActivity 5.5

Compound: PD229118
